# TP53 regulates transcription of additional cell cycle genes whose exact role in the p53 pathway remain uncertain

Organism: Rattus norvegicus
Source: Reactome, Enrichment Map gene sets
Note: members projected from human orthologs

Genes (18):
Cnot8, Cpap, Plk3, Cnot2, Cnot1, Cnot3, Cnot7, Cnot9, Cdc25c, Cnot6, Plk2, Cnot6l, Cnot4, Btg2, Npm1, Cnot12, Cnot11, Cnot10

Identifier: 10186637
